volume-sensitive anion channel activity
Homo sapiens, Harmonizome dataset GO Molecular Function Annotations 2025

Catalysis of the transmembrane transfer of an anion by a volume-sensitive channel. An anion is a negatively charged ion. A volume-sensitive channel is a channel that responds to changes in the volume of a cell. (Gene Ontology, GO_0005225)

Link: http://amigo.geneontology.org/amigo/term/GO:0005225
Set type: molecular function
Association: gene-molecular function associations from curated gene annotations
Measurement: association by literature curation

Genes (10):
CLCN3, LRRC8A, LRRC8B, LRRC8C, LRRC8D, LRRC8E, SHOC2, TTYH1, TTYH2, TTYH3
